Organism: Homo sapiens
Source: ChEA3 tissue library, osteoblast
Content: genes co-expressed with the factor in samples of this tissue

Co-expressed genes (300):
EPPK1, TRIM36, AFAP1L1, GBX2, CTPS1, EXOC6, JPH2, HTR1B, MYH11, MCAM, TEX15, MYO7B, KCNQ4, PACSIN3, TSPAN15, CDH8, KCNMB1, FRMD4A, IGF2BP1, TRPC6, ITGA1, ITGB1BP2, SYT16, PLPPR4, NRARP,
PLCB2, GIPC3, ST7, GPR183, LRRC7, ACTG2, SRPK1, AFAP1L2, PDLIM3, PPP1R14A, PCDH7, ATRNL1, SERTAD4BP, MYOCD, KRT80, APBA2, PDHB, ST8SIA2, PLEKHG3, ILK, DIAPH3, KIT, GJA4, MYL6, COL4A1,
AP1M2, MYRF, C3orf70, LYVE1, MOCS1, SLITRK3, F12, CCDC50, KRT7, MEIOB, MPP7, ACOT9, NOCT, FAM169A, KIF17, LRRN4, ZDHHC22, HDX, SHC4, ADGRL3, MYL4, GCNT4, CTPS2, RAB15, SPTSSB,
DSG2, RP11-95M15.2, ATG4D, TNMD, NEU3, SMARCB1, DNM2, FOXL1, GNA12, KRT18P51, KRTAP6-1, TEAD4, RP11-793I11.1, PGAM1P5, LARGE2, IL17B, ANXA6, LASP1, CCDC81, NMRK2, TRAV39, RP11-369K16.1, SLMAP, SLC29A2, COL2A1,
PCDH20, PIK3AP1, CSPG4P13, SNX11, OGDHL, NIPAL1, RPRML, STK26, CHRM3, HMGN2P19, ABCG4, RPE65, COL4A2, SLC30A3, EXOSC10, FOXS1, B3GALT2, CORO7, PTPRJ, SCP2D1, ACOX3, IGSF23, PIP5K1A, SEPTIN8, PCDH1,
CAMK2G, RBM24, ITGA4, TTLL4, CACNG6, RP11-383F6.1, POPDC2, SYCP2L, EDN1, KLHL23, RP11-432M8.13, HID1, GOLGA7B, C5orf22, C3orf52, MMP26, MERTK, IL20RA, CTD-2319I12.10, ACTN4, FOXE1, KPNA2, MYL12A, ENTPD1, NEXN,
TUBBP9, ABCG2, FGD4, HPCAL4, ARHGAP40, C19orf33, EZR, TMEM255A, RASGRF1, STK32B, MSLN, RPL29P33, ARHGDIB, PDLIM1, BCAN, CSRP2, ZNF22, TEAD3, KRT8, FAR2, EFTUD2, LAMA5, NES, HEYL, SH2D5,
SLC25A17, ITGB4, NPLOC4, PPP1R9A, SLC4A11, FH, GAPDHP14, RGS7, DUS2, PTGES3L-AARSD1, HMCES, RP11-320J16.1, CASP7, COL4A6, S1PR5, NT5C1A, ASB2, CKMT1A, SEL1L2, MATN3, DDX19B, NUP160, CDC23, MICB, SINHCAF,
INPP5J, ABI3, TC2N, MAP3K1, CSAG2, FGFR4, ERLEC1P1, CKMT1B, SPTBN2, TESC, WDR75, MB21D2, UCP2, H3P16, DCAF7, EDC4, NDE1, SLAIN1, EHD4, C1orf226, TTF2, RP11-872D17.8, MCIDAS, ELAC2, EIF3C,
EIF4E2, BLMH, ETS1, KLHL30, NUDCD1, HEY1, HNRNPA3P6, SERPINA5, GOT2, WFDC1, HACD1, PKN3, DDN, DHRS11, ATP2B2, NUP210, JPT2, NUP93, TBC1D22B, RBBP7, TDG, MC4R, KRT18, NUP188, STARD4,
RASL10A, ARSJ, TIE1, PRSS3P4, RP11-748H22.1, CNN1, HOXB4, ACTR1A, USP11, GMFG, DIPK1B, ZNF853, ACAN, ACTB, SHTN1, GRK6, CFAP144, VANGL2, SPSB1, EWSR1, TNNC1, PGM2, SLC2A2, GTF2H4, CIAPIN1,
RAMACL, NECTIN2, TPPP, PPIA, CPNE2, TESMIN, WBP11, TUBA1B, COX4I2, RTCB, TSPAN12, GALNTL6, HSPA8, SNRNP200, PODXL2, CSTF2, PUDP, CPVL, PANK4, ZYG11A, CNTNAP3, COL25A1, TPX2, HNRNPAB, TUBA1C

Transcription factor: CASZ1 (castor zinc finger 1)
